Tannic Acid
Homo sapiens, Enrichr library IDG Drug Targets 2022

Set type: protein targets of a drug or compound
Resource: https://drugcentral.org/

Genes (16):
- AKR1B1 (aldo-keto reductase family 1 member B)
- ALOX15 (arachidonate 15-lipoxygenase)
- CA1 (carbonic anhydrase 1)
- CA2 (carbonic anhydrase 2)
- CA6 (carbonic anhydrase 6)
- CYP1A2 (cytochrome P450 family 1 subfamily A member 2)
- CYP2C9 (cytochrome P450 family 2 subfamily C member 9)
- FYN (FYN proto-oncogene, Src family tyrosine kinase)
- HMGCR (3-hydroxy-3-methylglutaryl-CoA reductase)
- LCK (LCK proto-oncogene, Src family tyrosine kinase)
- LTC4S (leukotriene C4 synthase)
- MAPK1 (mitogen-activated protein kinase 1)
- MAPK14 (mitogen-activated protein kinase 14)
- MAPK3 (mitogen-activated protein kinase 3)
- PDE5A (phosphodiesterase 5A)
- TBXAS1 (thromboxane A synthase 1)
